cytochrome P450 oxidoreductase deficiency
Homo sapiens, Rat Genome Database disease ontology annotations

A steroid inherited metabolic disorder that is characterized by combined deficiency of P450C17 and P450C21 and accumulation of steroid metabolites and that has material basis in homozygous or compound heterozygous mutations in the POR gene, which encodes cytochrome p450 oxidoreductase, on chromosome 7q11.2.

Identifier: DOID:0080925
Synonyms: congenital adrenal hyperplasia due to cytochrome P450 oxidoreductase deficiency; disordered steroidogenesis due to cytochrome P450 oxidoreductase deficiency; DISORDERED STEROIDOGENESIS DUE TO POR DEFICIENCY
Parent terms: is a autosomal recessive disease; is a steroid inherited metabolic disorder
Evidence codes: IAGP association of genotype and phenotype

Genes annotated directly (1):
- POR (cytochrome p450 oxidoreductase): IAGP from ClinVar; IAGP from OMIM; IAGP from ClinVar PMID:14758361; 12 more
